learning
Sus scrofa, Gene Ontology annotations

Any process in an organism in which a relatively long-lasting adaptive behavioral change occurs as the result of experience.

Identifier: GO:0007612
Parent terms: is a learning or memory
Child terms with annotated genes: associative learning (16); nonassociative learning (2); motor learning (2); observational learning (3)
Aspect: biological process
Evidence codes: IBA biological aspect of ancestor; IEA electronic annotation; ISS sequence or structural similarity

Genes annotated directly (6):
- A0A287A4G3: involved in, IBA
- DRD1 (dopamine receptor D1): involved in, ISS
- GHSR (growth hormone secretagogue receptor): involved in, IEA; ISS
- NRXN1 (neurexin 1): involved in, IBA; IEA
- NRXN3 (neurexin 3): involved in, IBA
- PTN (pleiotrophin): involved in, ISS

Genes annotated directly: involved in, IEA (13):
APP, ATAD1, ATXN1, ATXN1L, CHRNB2, NLGN3, NPAS4, NTRK2, RGS14, SHANK2, SLC8A3, STRA6, SYNJ1

Further genes annotated to more specific terms (18):
- A0A8W4FHF6
- BRSK1 (BR serine/threonine kinase 1)
- CHRD (chordin)
- CLSTN2 (calsyntenin 2)
- DEAF1 (DEAF1 transcription factor)
- EN1 (engrailed homeobox 1)
- FOXB1 (forkhead box B1)
- GPR88 (G protein-coupled receptor 88)
- HTT (huntingtin)
- MAP1A (microtubule associated protein 1A)
- MAPK8IP2 (mitogen-activated protein kinase 8 interacting protein 2)
- MECP2 (methyl-CpG binding protein 2)
- NETO1 (neuropilin and tolloid like 1)
- PLN (phospholamban)
- RAPGEF3 (Rap guanine nucleotide exchange factor 3)
- SHANK1 (SH3 and multiple ankyrin repeat domains 1)
- SLC1A1 (solute carrier family 1 member 1)
- TAFA2 (TAFA chemokine like family member 2)
